Organism: Homo sapiens
Source: GenCC gene-disease validity submissions

Genes (1):
- NEUROD1 (neuronal differentiation 1): moderate (autosomal dominant, Ambry Genetics); strong (autosomal recessive, Genomics England PanelApp); strong (autosomal dominant, Labcorp Genetics (formerly Invitae)) PMID:9308961 PMID:9566915; strong (autosomal dominant, PanelApp Australia) PMID:22784109 PMID:25477324; 1 more

Disease: maturity-onset diabetes of the young type 6
Identifier: MONDO:0011668
